# cellular response to xenobiotic stimulus

Organism: Escherichia coli K-12
Source: Gene Ontology annotations
Aspect: biological process
Evidence codes: IDA direct assay

Any process that results in a change in state or activity of a cell (in terms of movement, secretion, enzyme production, gene expression, etc.) as a result of a stimulus from a xenobiotic, a compound foreign to the organism exposed to it. It may be synthesized by another organism (like ampicilin) or it can be a synthetic chemical.

Genes annotated directly (1):
- emrE (multidrug/betaine/choline efflux transporter EmrE): involved in, IDA PMID:24448799

Complexes and other annotated entities (1):
- EmrE multidrug transporter complex: involved in, IDA PMID:24448799

Further genes annotated to more specific terms (30):
- fadA (3-ketoacyl-CoA thiolase)
- feaB (phenylacetaldehyde dehydrogenase)
- hcaB (2,3-dihydroxy-2,3-dihydrophenylpropionate dehydrogenase)
- hcaC (putative 3-phenylpropionate/cinnamate dioxygenase ferredoxin subunit)
- hcaD (putative 3-phenylpropionate/cinnamate dioxygenase ferredoxin reductase subunit)
- hcaE (putative 3-phenylpropionate/cinnamate dioxygenase subunit alpha)
- hcaF (putative 3-phenylpropionate/cinnamate dioxygenase subunit beta)
- mhpA (3-(3-hydroxyphenyl)propanoate hydroxylase)
- mhpB (3-carboxyethylcatechol 2,3-dioxygenase)
- mhpC (2-hydroxy-6-ketonona-2,4-dienedioate hydrolase)
- mhpD (2-hydroxypentadienoate hydratase)
- mhpE (4-hydroxy-2-oxovalerate aldolase)
- mhpF (acetaldehyde dehydrogenase (acetylating) MhpF)
- nemA (N-ethylmaleimide reductase)
- paaA (phenylacetyl-CoA 1,2-epoxidase, monooxygenase subunit)
- paaB (phenylacetyl-CoA 1,2-epoxidase subunit B)
- paaC (phenylacetyl-CoA 1,2-epoxidase, structural subunit)
- paaD (phenylacetate degradation protein)
- paaE (phenylacetyl-CoA 1,2-epoxidase, reductase subunit)
- paaF (putative 2,3-dehydroadipyl-CoA hydratase)
- paaG (putative ring 1,2-epoxyphenylacetyl-CoA isomerase (oxepin-CoA forming))
- paaH (3-hydroxyadipyl-CoA dehydrogenase)
- paaI (phenylacetyl-CoA thioesterase)
- paaJ (beta-ketoadipyl-CoA thiolase)
- paaK (phenylacetate-CoA ligase)
- paaX (DNA-binding transcriptional repressor PaaX)
- paaY (2-hydroxycyclohepta-1,4,6-triene-1-carboxyl-CoA thioesterase)
- paaZ (fused 3-oxo-5,6-dehydrosuberyl-CoA semialdehyde dehydrogenase and oxepin-CoA hydrolase)
- yieF (quinone reductase)
- yjcS (linear primary-alkylsulfatase)

Identifier: GO:0071466
Parent terms: is a response to xenobiotic stimulus; is a cellular response to chemical stimulus
Child terms with annotated genes: xenobiotic metabolic process (31)
